# abnormal cilary zonule morphology

Organism: Mus musculus
Source: Mouse Genome Informatics, Mammalian Phenotype annotations of single-gene genotypes

any structural anomaly of the circumferential suspensory ligaments that anchor the lens to the ciliary process and are made of bundles of fibrillin microfibrils, an elaborate system of fibers that spans the gap between the lens and the adjacent nonpigmented ciliary epithelium; this fibrous rigging ensures lens centration; in species that accommodate, the zonule transmits the forces that flatten the lens, allowing the eye to focus on distant objects

Genes whose perturbation gives this phenotype (2):
- Adamts10 (ADAM metallopeptidase with thrombospondin type 1 motif 10): Adamts10<em1Cbal>/Adamts10<em1Cbal> PMID:30060141; Adamts10<em1Jku>/Adamts10<em1Jku> PMID:34424262
- Ltbp2 (latent transforming growth factor beta binding protein 2): Ltbp2<tm1.2Tynk>/Ltbp2<tm1.2Tynk> PMID:24908666

Identifier: MP:0014176
Synonyms: abnormal apparatus suspensorius lentis morphology; abnormal suspensory ligament of lens morphology; abnormal Zinn zonule morphology; abnormal Zinn's zonule morphology; abnormal zonula ciliaris morphology
Parent terms: is a abnormal anterior eye segment morphology
